coenzyme A diphosphatase activity
Macaca mulatta, Gene Ontology annotations

Catalysis of the reaction: an acyl-coenzyme A or its derivatives + H2O = adenosine 3',5'-bisphosphate + an acyl-4'-phosphopantetheine + 2 H+. This reaction can also use coenzyme A as a substrate.

Identifier: GO:0010945
Parent terms: is a pyrophosphatase activity
Aspect: molecular function
Evidence codes: IBA biological aspect of ancestor; IEA electronic annotation; ISS sequence or structural similarity

Genes annotated directly (5):
- FITM1 (fat storage inducing transmembrane protein 1): enables, IEA
- TDRD12 (tudor domain containing 12): enables, IEA
- NUDT7 (nudix hydrolase 7): enables, IBA; IEA; ISS
- FITM2 (fat storage inducing transmembrane protein 2): enables, IBA; IEA
- NUDT8 (nudix hydrolase 8): enables, IBA; IEA
